protein-ribulosamine 3-kinase activity
Canis lupus familiaris, Gene Ontology annotations

Catalysis of the reaction: ATP + a [protein]-N6-D-ribulosyl-L-lysine = ADP + a [protein]-N6-(3-O-phospho-D-ribulosyl)-L-lysine.

Identifier: GO:0102193
Parent terms: is a phosphotransferase activity, alcohol group as acceptor; is a catalytic activity, acting on a protein
Aspect: molecular function
Evidence codes: IEA electronic annotation

Genes annotated directly (2):
- FN3K (fructosamine 3 kinase): enables, IEA
- FN3KRP (fructosamine 3 kinase related protein): enables, IEA
